Organism: Gallus gallus
Source: Gene Ontology annotations
Aspect: biological process
Evidence codes: IEA electronic annotation

Genes annotated directly (3):
- ANKRD11 (ankyrin repeat domain 11): involved in, IEA
- ATP6AP2 (ATPase H+ transporting accessory protein 2): involved in, IEA
- STRA6 (stimulated by retinoic acid 6): involved in, IEA

Further genes annotated to more specific terms (9):
CRISPLD1, CRISPLD2, EP300, MSX1, PRICKLE1, TGFB2, TGFB3, TGFBR2, WNT11

GO term: head morphogenesis
The process in which the anatomical structures of the head are generated and organized. The head is the anterior-most division of the body.
Identifier: GO:0060323
Parent terms: is a anatomical structure morphogenesis; part of body morphogenesis; part of head development
Child terms with annotated genes: face morphogenesis (10)
